melanocyte
Homo sapiens, TISSUES (Jensen lab), knowledge channel; confidence from 1 to 5

An epidermal cell that produces melanin.

Identifier: BTO:0000847
Parent terms: is a epidermal cell
Aspect: BrendaTissueOBO

Genes annotated directly: confidence 4, UniProtKB-RC (19):
- RAB30 (RAB30, member RAS oncogene family)
- CGGBP1 (CGG triplet repeat binding protein 1)
- ABCB5 (ATP binding cassette subfamily B member 5)
- SNAI2 (snail family transcriptional repressor 2)
- MTIF3 (mitochondrial translational initiation factor 3)
- NCAPG (non-SMC condensin I complex subunit G)
- GLRX3 (glutaredoxin 3)
- APEX1 (apurinic/apyrimidinic endodeoxyribonuclease 1)
- GPR143 (G protein-coupled receptor 143)
- RAB27B (RAB27B, member RAS oncogene family)
- RAB27A (RAB27A, member RAS oncogene family)
- IGF1R (insulin like growth factor 1 receptor)
- SLC7A8 (solute carrier family 7 member 8)
- PTK6 (protein tyrosine kinase 6)
- CITED1 (Cbp/p300 interacting transactivator with ED-rich tail 1)
- FCRLA (Fc receptor like A)
- ALG8 (ALG8 alpha-1,3-glucosyltransferase)
- PTK2 (protein tyrosine kinase 2)
- RAB31 (RAB31, member RAS oncogene family)
